LINC02773
Homo sapiens, Enrichr library lncHUB lncRNA Co-Expression

Set type: genes whose expression correlates most with the named gene across public RNA-seq samples
Resource: https://amp.pharm.mssm.edu/lnchub/

Genes (100):
ABI3, ADAP2, ADORA3, ADPRH, AIF1, APOL3, BATF3, BCL6B, C1orf162, C1orf54, C1QA, C1QB, C1QC, C1QTNF1, C3AR1, C5AR1, CALHM6, CCDC102B, CCR1, CCR5, CD14, CD163, CD300A, CD4, CD68,
CD86, CD93, CDH5, CLEC10A, CLEC14A, CMKLR1, CSF1, CSF1R, CYTH4, DEPP1, DOK2, DYSF, ECSCR, ENG, FAM20C, FCER1G, FCGR1A, FCGR1BP, FCGR2A, FCGR3A, FOLR2, FPR1, GGT5, GIMAP1, GIMAP1-GIMAP5,
GIMAP4, GIMAP5, GIMAP6, GIMAP7, GIMAP8, GNAI2, GNGT2, GPR34, GPR65, HAVCR2, HCST, HLA-DPA1, HLA-DPB1, HLA-DRB1, ICAM2, IL10RA, LAPTM5, LHFPL6, LILRB1, LRRC32, LST1, LY86, MAP3K7CL, MS4A4A, MS4A6A,
MSR1, NECAP2, P2RY13, PCDH12, PECAM1, PLAC9, PLEKHO2, RNASE6, ROBO4, SELPLG, SH2B3, SIGLEC1, SIGLEC7, SIGLEC9, SLCO2B1, SPI1, TIE1, TIPE2, TLR7, TNFRSF1B, TNFSF12, TREM2, TYROBP, VAMP5, VSIG4
